GeneRIF Biological Term Annotations
Organism: Homo sapiens
Source: Harmonizome
Statements describing functions of genes distilled from biomedical publications

map1s: IL6, MAP1S, SOCS3, SPI1
  microtubule-associated protein 1S.  (NCBI Entrez Gene Database, 55201)
slc1a6: NRG1, SLC1A1, SLC1A6
  solute carrier family 1 (high affinity aspartate/glutamate transporter), member 6.  (NCBI Entrez Gene Database, 6511)
psf2: CDC45, DCLRE1B, TAP2
stat1dot1l: DOT1L, STAT1
xbs: HDAC1, KIF11, SP1, TNXB
tfb2m: POLRMT, TFAM, TFB1M, TFB2M
  transcription factor B2, mitochondrial.  (NCBI Entrez Gene Database, 64216)
tfiron: CDC42BPA, NOS1, TFRC
bark: ABCB1, UBD, UBE2K
  The tough exterior covering of a woody root or stem; specifically: the tissues outside the cambium that include an inner layer especially of secondary phloem and an outer layer of periderm. (BRENDA Tissue and Enzyme Source Ontology, BTO_0001301)
sema6a: HLA-DPB1, MIR27A, MIR27B, SEMA6A
  sema domain, transmembrane domain (TM), and cytoplasmic domain, (semaphorin) 6A. The transmembrane semaphorin SEMA6A is expressed in developing neural tissue and is required for proper development of the thalamocortical projection (Leighton et al., 2001 [PubMed 11242070]).[supplied by OMIM, Feb 2011] (NCBI Entrez Gene Database, 57556)
dvl3: CTNNB1, DVL1, DVL2, DVL3, LRP6, SOX2
  dishevelled segment polarity protein 3. This gene is a member of a multi-gene family which shares strong similarity with the Drosophila dishevelled gene, dsh. The Drosophila dishevelled gene encodes a cytoplasmic phosphoprotein that regulates cell proliferation. [provided by RefSeq, Jul 2008] (NCBI Entrez Gene Database, 1857)
xplac: XKR3, XKRX
diabetec: INS, LEP
ddata: KRAS, USF2
apg3paut1p: ATG12, ATG3, ATG5, GABARAP, MAP1LC3B
ext1: EXT1, EXT2, EXT3
  exostosin glycosyltransferase 1. This gene encodes an endoplasmic reticulum-resident type II transmembrane glycosyltransferase involved in the chain elongation step of heparan sulfate biosynthesis. Mutations in this gene cause the type I form of multiple exostoses. [provided by RefSeq, Jul 2008] (NCBI Entrez Gene Database, 2131)
xrcc4dna: APLF, LIG4, NHEJ1, XRCC4
siglec7: NCAM1, SIGLEC7, SIGLEC9
  sialic acid binding Ig-like lectin 7.  (NCBI Entrez Gene Database, 27036)
glycylsarcosine: SLC15A1, SLC15A2
arid: ARID3A, ARID3C, KDM5A, KDM5B
rell1: OXSR1, RELL1, RELL2, RELT
  RELT-like 1.  (NCBI Entrez Gene Database, 768211)
pphenylenediamine: CP, MPO
adenocarcinomathis: ALK, KRAS
parathyroidindependent: ALPL, NPY
mcf2l2: ADIPOQ, MCF2L2, SOX2
  MCF.2 cell line derived transforming sequence-like 2.  (NCBI Entrez Gene Database, 23101)
xmn1hbg2: BCL11A, HBG2
epitestosterone: CYP17A1
  An androstanoid that is the C-17 epimer of testosterone. (Chemical Entities of Biological Interest Ontology, CHEBI_42534)
dennd1b: DENND1B, FLCN
aand: BCL2, DOCK8, MYH7, RAD51
nrip3: KMT2A, NRIP3
  nuclear receptor interacting protein 3.  (NCBI Entrez Gene Database, 56675)
nucleotidereleasing: HRAS, RAPGEF1
